ZNF324 (zinc finger protein 324)
Homo sapiens, ChEA3, ARCHS4 co-expression library

Content: the 300 genes whose expression follows the factor's most closely across public RNA-seq samples

Co-expressed genes (300):
DNASE1L2, TIGD5, WFIKKN1, MSLNL, FZR1, RABL6, KAZALD1, RAB26, OR6L2P, DMPK, P2RY11, EME2, ZNF446, RNF225, ACP4, E4F1, MCRIP2, SPSB2, CIMAP1B, BRICD5, SLFNL1, JMJD8, ZNF276, NBPF10, MEGF11,
LRFN4, ZNF831, RECQL4, MAP3K12, CACTIN, RAB11FIP3, MFSD12, HAGHL, ZNF646, PRR25, CSNK1D, GRM5, USP43, PAQR4, LDLR, GGCX, ZBTB45, ANTKMT, RHOT1P1, SLC33A2, TMC5, CDT1, LENEP, ST3GAL2, METRN,
RNF40, MCCD1, BTBD18, TRIM41, TFAP2A, PGS1, HEXIM1, DUS1L, TMEM184A, TEX2, MZF1, LRRC24, HSD17B1P1, SPHK2, GLI4, ARHGDIA, UFSP1, GGA3, INPP5E, MED16, PPP1R10, MC1R, CIRBP, DIPK1B, TSSK5P,
RRP7A, H2AC19, PKMYT1, PTOV1, CBX8, RHOT1P2, RTEL1-TNFRSF6B, ZNF629, ZNF324B, H3C15, H3C14, KIAA1755, ZFPM1, WASH6P, CIMAP1A, TMEM120B, SURF6, WDR24, ATG9A, ASIC2, ARMC5, TMPRSS9, EHD3, BRD9, B3GALT4,
GMPPB, STK11, COL20A1, DNAH17, FBF1, AMH, SAMD11, DBNL, MLST8, PCDHGB9P, KCTD13, RNF224, H2AC21, INTS5, LZTR1, KMT2D, HPDL, TAS1R3, TBL3, THAP7, MPI, DVL2, ASB6, GOLGA7B, ZNF687,
H3C8, MAMDC4, HSF4, PRSS53, NLE1, BRD2, GPR179, RHOBTB2, TLCD1, CAMTA2, IER5L, GRK6, ZNF565, CIAO3, IRF2BP1, CCDC78, RPTOR, MSH4, WASH5P, MID1IP1, TMEM179, GCNT1P3, POM121, CABLES2, FAAP100,
DDIT4, SLC46A1, RBM15, LRRC14, LRWD1, VSTM2B, TELO2, CEACAMP5, MBD3, RBM14, TRIM11, PGP, CTU2, PCDHGA8, ARFRP1, RHOT1P3, HGS, PPP1R35, INTS11, TONSL, CCDC97, SMCR8, ARFGAP2, SPATA2L, ZNF598,
TRAF4, CHERP, KMT2B, SBF1, ANKLE2, H3C13, HPS6, MYBBP1A, TRMT2A, C20orf204, HSF1, RAB35, ZNF580, TAOK2, GTPBP1, ARRDC1, SARM1, POLR3H, SLC25A10, MAPK8IP3, SLC9A5, CICP16, HIP1R, SHARPIN, PKD1P1,
MOGS, PPP2R3B, LONP1, H3C1, ZACN, SNAPC4, CSPG4P11, ERF, CLK3, NOC2L, RAVER1, RNPS1, OLIG1, BEST1, CUL9, WDR81, ZNF79, AVPR2, SLC25A22, FSCN2, CHRNB2, ZNF263, RNASEH2C, SUPT6H, SRCAP,
MAN1B1, EIF4A1, ANAPC2, ARHGAP39, PFKL, H4C16, SLC35B2, TTC36, SETD1A, ZNF512B, UBTF, RHOF, H4C15, ING1, PRR12, NUP62, IP6K1, PPFIA3, AMBRA1, SMAD6, DHX30, C1QTNF8, DDX11, SLC12A4, TNRC18,
DDB1, NEURL4, HDAC10, OGFR, ELOCP22, ABCA7, SRRT, RRP7BP, ACAP1, ANKRD18B, GIPC3, DDX54, JMJD4, ZNF653, ZFTRAF1, TSSC4, GPAA1, SGSH, HSD17B1, RMND5B, SLC25A29, POM121C, MEPCE, CIC, TAF6L,
TAF1D, DOT1L, SH3BP5L, PTPRU, USP19, TLCD3A, SF3B3, EDC4, ATP13A1, CYTH2, TMEM201, TICRR, EMG1, SLC27A1, FBXL22, UNKL, THOP1, NOL6, KDM5C, NAXE, SKIC2, ABCB8, HACL2, SCAPER, PPP6R1
